Organism: Homo sapiens
Source: miEAA, NPInter precursor

microRNAs (1):
hsa-mir-1296

microRNA set: GOLGA5
